Organism: Homo sapiens
Source: CellMarker 2.0
Tissue: Stomach
Condition: Gastric cancer

Marker genes (1):
- CD8A (CD8 subunit alpha): reported as CD8; experiment (PMID 34296378)

Cell type: CD8+ T cell, Stomach, Gastric cancer
Cell Ontology: CL:0000625
Papers: CircTMC5 promotes gastric cancer progression and metastasis by targeting miR-361-3p/RABL6. Gastric cancer : official journal of the International Gastric Cancer Association 2021 (PMID 34296378)
